Organism: Bos taurus
Source: Gene Ontology annotations
Aspect: cellular component
Evidence codes: IEA electronic annotation; ISS sequence or structural similarity

Genes annotated directly (1):
- ABAT: part of, IEA; ISS

GO term: 4-aminobutyrate transaminase complex
A homodimeric protein complex that possesses 4-aminobutyrate transaminase activity.
Identifier: GO:0032144
Synonyms: ABAT complex; GABA transaminase complex; GABA-T complex
Parent terms: is a intracellular protein-containing complex; is a transferase complex
